# SM1L.aap

Organism: Caenorhabditis elegans
Source: Alliance of Genome Resources curated wild-type expression

Diagonal tail muscle cell of pedigree SM1L.aap.

Genes expressed here (1):
- dig-1 (Mesocentin): (Nematoda Life Stage, in situ reporter) PMID:16887823

Identifier: WBbt:0007287
Parent terms: is a post-embryonic cell; is a diagonal muscle left
